RNA Polymerase I Promoter Escape
Homo sapiens, Harmonizome dataset Reactome Pathways 2024

Link: https://reactome.org/PathwayBrowser/#/R-HSA-73772
Set type: pathway
Association: protein-pathway associations from curated pathways
Measurement: association by literature curation

Genes (59):
RRN3, H2BC13, H2BC12, H2BC12L, H2AC20, CDK7, H2AC7, POLR2L, POLR1C, POLR2H, H3-3A, CBX3, GTF2H2, H2BC5, H2AX, H2AJ, H2AZ2, H2AC4, H2BC26, POLR1A, POLR1F, H2BC9, GTF2H3, H2AB1, POLR1D,
H2BC4, POLR2K, POLR1E, H2AC6, H2AC18, GTF2H4, H2BC17, H2BC21, ERCC3, GTF2H5, POLR1G, POLR2E, H3C8, TBP, TAF1C, H3C15, H2BC15, H2BC11, H2BC1, MNAT1, ERCC2, TAF1A, H4C1, UBTF, GTF2H1,
TAF1D, TAF1B, H2BC14, POLR1H, H2AC14, H2BC3, POLR2F, POLR1B, CCNH
